methylcrotonoyl-CoA carboxylase activity
Canis lupus familiaris, Gene Ontology annotations

Catalysis of the reaction: 3-methylbut-2-enoyl-CoA + ATP + bicarbonate = trans-3-methylglutaconyl-CoA + ADP + 2 H+ + phosphate.

Identifier: GO:0004485
Synonyms: MCCC activity
Parent terms: is a CoA carboxylase activity
Aspect: molecular function
Evidence codes: IBA biological aspect of ancestor; IEA electronic annotation

Genes annotated directly (2):
- MCCC1 (methylcrotonyl-CoA carboxylase subunit 1): contributes to, IBA; IEA | enables, IEA
- MCCC2 (methylcrotonyl-CoA carboxylase subunit 2): contributes to, IBA; IEA | enables, IEA
